# short vertebral column

Organism: Mus musculus (genes given as human orthologs)
Source: Harmonizome dataset MPO Gene-Phenotype Associations
Set type: phenotype
Association: gene-phenotype associations from phenotyping studies of knockout mice
Measurement: association by various assays depending on phenotype

decreased rostral-caudal length of the complete structure forming the rostral-caudal axis of the skeleton formed from the alternating segments of vertebra and intervertebral discs which support the spinal cord (Mammalian Phenotype Ontology, MP_0004704)

Genes (14):
ACAN CHUK COL2A1 DLL3 FGFR3 FKBP8 GNPTAB MESP2 NKX3-2 NPR2 NSDHL SMARCAL1 TNFSF11 WNT5A

Link: http://www.informatics.jax.org/searches/Phat.cgi?id=MP:0004704
